Organism: Homo sapiens
Source: miEAA, miRTarBase mature

microRNAs (36):
hsa-miR-1226-5p, hsa-miR-124-3p, hsa-miR-149-5p, hsa-miR-16-5p, hsa-miR-192-5p, hsa-miR-215-5p, hsa-miR-299-5p, hsa-miR-3149, hsa-miR-3152-3p, hsa-miR-3190-5p, hsa-miR-3614-5p, hsa-miR-3616-3p, hsa-miR-3658, hsa-miR-3672, hsa-miR-3910, hsa-miR-3926, hsa-miR-4433a-3p, hsa-miR-4436b-3p, hsa-miR-4632-5p, hsa-miR-4722-5p, hsa-miR-4786-5p, hsa-miR-483-3p, hsa-miR-539-5p, hsa-miR-548s, hsa-miR-6721-5p,
hsa-miR-6734-5p, hsa-miR-6735-5p, hsa-miR-6790-3p, hsa-miR-6821-3p, hsa-miR-6831-3p, hsa-miR-6834-5p, hsa-miR-6849-3p, hsa-miR-6864-3p, hsa-miR-6879-5p, hsa-miR-769-5p, hsa-miR-7843-5p

microRNA set: DCUN1D5
